Organism: Homo sapiens
Source: miEAA, NPInter mature

microRNAs (1):
hsa-miR-205-5p

microRNA set: C1orf116
